Organism: Homo sapiens
Source: Harmonizome dataset GO Biological Process Annotations 2015
Set type: biological process

Genes (29):
ARHGEF2 CDK5RAP2 CENPA CLASP1 DYNC1H1 DYNLT1 ESPL1 EYA1 FGF10 FMN2 GPSM2 HTT INSC MAP4 MOS MYH9 NDC80 NDE1 NDEL1 NUMA1 NUSAP1 PAFAH1B1 PAX6 SPDL1 SPIRE1
SPIRE2 SPRY1 SPRY2 ZW10

Set: establishment of spindle localization
The directed movement of the spindle to a specific location in the cell. (Gene Ontology, GO_0051293)
Link: http://amigo.geneontology.org/amigo/term/GO:0051293
